Pathway: phosphatidylcholine resynthesis via glycerophosphocholine
Species: Saccharomyces cerevisiae
Database: YeastCyc, ConsensusPathDB

Genes (4):
GDE1, EPT1, CPT1, NTE1
